L-isoleucine:2-oxoglutarate transaminase activity
Drosophila melanogaster, Gene Ontology annotations

Catalysis of the reaction: L-isoleucine + 2-oxoglutarate = (S)-3-methyl-2-oxopentanoate + L-glutamate.

Identifier: GO:0052656
Synonyms: L-isoleucine aminotransferase activity; L-isoleucine-2-oxoglutarate transaminase activity
Parent terms: is a branched-chain-amino-acid:2-oxoglutarate transaminase activity
Aspect: molecular function
Evidence codes: IBA biological aspect of ancestor; IMP mutant phenotype

Genes annotated directly (1):
- Bcat (Branched chain amino acid transaminase): enables, IMP PMID:33889813; IBA
